Gene list: Blepharospasm
Species: Homo sapiens
Database: Enrichr library GeDiPNet 2023
Set type: genes associated with a disease
Resource: http://gedipnet.bicnirrh.res.in/

Genes (29):
- CP (ceruloplasmin)
- KCTD17 (potassium channel tetramerization domain containing 17)
- COL25A1 (collagen type XXV alpha 1 chain)
- ATN1 (atrophin 1)
- FTL (ferritin light chain)
- ATP13A2 (ATPase cation transporting 13A2)
- MAPT (microtubule associated protein tau)
- TBP (TATA-box binding protein)
- TWIST1 (twist family bHLH transcription factor 1)
- AARS1 (alanyl-tRNA synthetase 1)
- POLR1D (RNA polymerase I and III subunit D)
- PANK2 (pantothenate kinase 2)
- HSPG2 (heparan sulfate proteoglycan 2)
- THAP1 (THAP domain containing 1)
- DRD5 (dopamine receptor D5)
- TOR1A (torsin family 1 member A)
- TUBB4A (tubulin beta 4A class IVa)
- HPCA (hippocalcin)
- FGFR3 (fibroblast growth factor receptor 3)
- POLR1C (RNA polymerase I and III subunit C)
- MAFB (MAF bZIP transcription factor B)
- ADRA2B (adrenoceptor alpha 2B)
- TAF1 (TATA-box binding protein associated factor 1)
- ANO3 (anoctamin 3)
- SCN4A (sodium voltage-gated channel alpha subunit 4)
- CHN1 (chimerin 1)
- FGFR2 (fibroblast growth factor receptor 2)
- CACNA1A (calcium voltage-gated channel subunit alpha1 A)
- TCOF1 (treacle ribosome biogenesis factor 1)
